Organism: Homo sapiens
Source: Probes & Drugs

Targets (31):
- ACHE (acetylcholinesterase (Yt blood group)): biochemical pActivity 4.13
- ADRA1A (adrenoceptor alpha 1A): biochemical pActivity 5.58; cellular pActivity 5.06
- ADRA1B (adrenoceptor alpha 1B): biochemical pActivity 5.61
- ADRA1D (adrenoceptor alpha 1D): cellular pActivity 5.64
- ALDH1A1 (aldehyde dehydrogenase 1 family member A1): biochemical pActivity 4.85
- ARRB2 (arrestin beta 2): biochemical pActivity 5.48
- BLM (BLM RecQ like helicase): biochemical pActivity 4.05
- CACNA1C (calcium voltage-gated channel subunit alpha1 C): cellular pActivity 4.19
- CHRM1 (cholinergic receptor muscarinic 1): biochemical pActivity 4.89; cellular pActivity 4.64
- CHRM2 (cholinergic receptor muscarinic 2): biochemical pActivity 5.24
- DRD1 (dopamine receptor D1): biochemical pActivity 5.28
- DRD3 (dopamine receptor D3): biochemical pActivity 5.51
- HRH1 (histamine receptor H1): binding agent; biochemical pActivity 5.72; cellular pActivity 5.56
- HRH2 (histamine receptor H2): biochemical pActivity 6.46
- HTR1A (5-hydroxytryptamine receptor 1A): biochemical pActivity 4.64
- HTR2A (5-hydroxytryptamine receptor 2A): biochemical pActivity 5.67
- HTR2B (5-hydroxytryptamine receptor 2B): biochemical pActivity 6.54; cellular pActivity 5.93
- HTR2C (5-hydroxytryptamine receptor 2C): biochemical pActivity 5.39; cellular pActivity 6.67
- HTR7 (5-hydroxytryptamine receptor 7): biochemical pActivity 6.0
- KCNH2 (potassium voltage-gated channel subfamily H member 2): biochemical pActivity 5.48; cellular pActivity 4.86
- MAPK1 (mitogen-activated protein kinase 1): biochemical pActivity 5.5
- NPC1 (NPC intracellular cholesterol transporter 1): biochemical pActivity 4.69
- NPSR1 (neuropeptide S receptor 1): biochemical pActivity 4.5
- OPRM1 (opioid receptor mu 1): biochemical pActivity 4.64
- PMP22 (peripheral myelin protein 22): biochemical pActivity 4.07
- SIGMAR1 (sigma receptor chaperone 1): biochemical pActivity 6.54; cellular pActivity 6.59
- SLC22A1 (solute carrier family 22 member 1): cellular pActivity 4.73
- SLC6A2 (solute carrier family 6 member 2): inhibitor; biochemical pActivity 5.24; cellular pActivity 5.44
- SLC6A3 (solute carrier family 6 member 3): biochemical pActivity 4.78; cellular pActivity 4.78
- SLC6A4 (solute carrier family 6 member 4): inhibitor; biochemical pActivity 8.36; cellular pActivity 8.22; drug target
- TMEM97 (transmembrane protein 97): biochemical pActivity 5.27

Compound: CITALOPRAM
